Organism: Homo sapiens
Source: miEAA, miRTarBase mature

microRNAs (12):
- hsa-miR-1197
- hsa-miR-1913
- hsa-miR-3189-5p
- hsa-miR-324-3p
- hsa-miR-4436a
- hsa-miR-4722-3p
- hsa-miR-4755-3p
- hsa-miR-4758-3p
- hsa-miR-5000-3p
- hsa-miR-5006-5p
- hsa-miR-5699-5p
- hsa-miR-6727-3p

microRNA set: CEACAM19
